# GOMF_SODIUM_ION_TRANSMEMBRANE_TRANSPORTER_ACTIVITY

Organism: Mus musculus
Source: MSigDB 2026.2.Mm, GO molecular function

sodium ion transmembrane transporter activity

Members (174):
Asic4, Slc9b2, Slc6a8, Chp2, Hcn4, Slc12a3, Slc28a1, Scn2b, Chp1, P2rx7, Slc17a4, Tpcn2, Scn11a, Slc9a7, Slc34a2, Slc9a8, Grik3, Tmem43, Slc20a1, Grin1, Slc13a4, Slc8a3, Slc29a1, Scn8a, Slc4a7,
Scn7a, Slc24a2, Slc6a13, Slc10a3, Asic2, Slc4a10, Slc6a18, Scn5a, Slc1a1, Scn4b, Atp1a1, Slc5a5, Hcn1, Cacna1g, Slc6a5, Slc6a17, Slc18a1, Slc5a7, Slc41a3, Slc6a3, Slc5a2, Slc24a4, Scn4a, Slc8a2, Nalcn,
Scn3a, Slc4a5, Hcn3, Slc6a15, Slc6a12, Pkd2l1, Slc1a6, Slc38a4, Slc8a1, Slc23a2, Slc5a9, Slc10a4, Slc5a10, Slc5a1, Slc28a2, Scn3b, Slc5a4a, Atp1a2, Atp1a3, Asic3, Slc10a1, Cacna1h, Slc9a9, Slc9a4, Slc38a2,
Hcn2, Slc12a1, Grik5, Slc34a1, Kcnk9, Slc6a14, Scn2a, Scnn1b, Slc6a2, Spns1, Mcoln3, Slc9a5, Slc9a3, Slc24a1, Slc10a5, Slc24a5, Slc38a3, Slc6a9, Slc17a6, Slc28a3, Scnn1g, Cacna1i, Kcnk1, Slc17a7, Grik1,
Atp1b2, Slc13a5, Slc13a1, Slc10a6, Mcoln1, Slc18a2, Cnnm4, Slc6a6, Slc17a2, Trpm5, Cpox, Slc28a2b, Scn9a, Slc4a11, Slc5a3, Slc5a12, Asic1, Slc5a8, Slc5a6, Slc1a3, Slc17a3, Slc6a20b, Slc9a2, Slc12a2, Scn1a,
Mfsd2a, Slc13a2, Slc6a20a, Slc4a8, Slc1a7, Atp1a4, Slc5a4b, Slc9c1, Tmem65, Tpcn1, Slc17a8, Slc4a4, Atp12a, Slc23a1, Slc24a3, Slc20a2, Trpv3, Slc6a19, Slc1a2, Slc38a5, Slc22a3, Slc10a2, Mfsd4b5, Slc9a1, Kcnk3,
Atp1b3, Scn10a, Gria2, Slc22a1, Atp1b1, Pkd2, Grik4, Slc6a1, Slc13a3, Slc38a7, Slc6a4, Asic5, Slc4a9, Slc38a1, Slc8b1, Slc6a11, Slc41a1, Slc6a7, Slc17a1, Slc9a6, Slc5a11, Scnn1a, Grik2, Slc34a3

Exact source: GO:0015081
